rno-miR-505-5p
Rattus norvegicus, miRDB v6.0

Method: targets predicted by MirTarget, scored from 50 to 100; a score above 80 is most likely real

Predicted targets, score 80 to 90 (18):
Fgfr3 Mr1 Tubb3 Slx1b Glis2 Retreg3 Ubqln4 Fbxl22 Smok Nectin2 Atg5 Sdc3 Slurp2 Sox6 Alkbh4 Slc39a10 Sv2b Smagp

Predicted targets, score 90 to 100 (6):
Cep43, Crppa, Gdi2, Myrf, Pip4k2b, Ptdss2

Transcript models since retired from RefSeq, score 80 or more (1):
NM_024132
